Gene list: triglyceride metabolic process (GO:0006641)
Species: Caenorhabditis elegans
Database: WormEnrichr library Coexpression Predicted GO Biological Process 2018
Set type: genes predicted for the term from their co-expression with genes already linked to it

Genes (136):
elo-1, ttm-2, sptl-1, Y70G10A.3, rml-1, uda-1, sma-4, cyp-34A2, F35F10.1, cdk-5, imp-3, efk-1, R05D3.12, twk-1, glc-1, app-1, B0303.11, swt-3, prk-1, acr-5, sms-1, tmem-107, prmt-5, mak-1, gon-2,
nas-5, F09G2.1, F25B5.5, cyp-33C3, pck-2, let-721, pgm-1, catp-7, fat-6, cyp-34A9, C17C3.1, sulp-6, ipla-1, glna-1, bre-3, cpr-6, fshr-1, T09F3.2, thn-2, farl-11, slfl-5, pde-2, ikke-1, T02G5.7, gpdh-2,
fat-1, vps-16, hpd-1, hrdl-1, ctns-1, figl-1, kqt-2, mnk-1, ncr-1, sma-10, D2030.2, cyp-34A5, F26F2.7, Y47G6A.5, Y49A3A.3, algn-11, kin-14, pgp-11, fat-2, catp-3, klf-1, swt-6, wdr-23, coq-6, cyp-33C7,
nra-1, ets-4, kgb-2, Y62E10A.13, abhd-5.2, pmt-1, nmrk-1, lfe-2, elo-7, pgap-1, psd-1, npr-14, ech-1.2, eif-2A, pod-2, zyg-11, T25B9.9, clec-264, emb-8, ctl-1, F25B4.7, acl-12, abhd-5.1, T27F6.6, glo-4,
Y51A2D.13, egl-4, fbxl-1, mml-1, dos-3, cgt-3, hpo-13, gob-1, tbc-9, atfs-1, B0041.5, ZK632.4, trpp-8, lias-1, abhd-3.1, tbh-1, ftn-1, asm-2, lgmn-1, Y92H12A.2, aagr-1, nhr-80, aex-1, F26A3.4, fat-5,
Y4C6B.2, mef-2, cblc-1, mboa-2, asp-4, slc-17.6, swt-1, smf-3, pek-1, fat-4, arl-13
